TG(20:3n6/20:3(5Z,8Z,11Z)/20:5(5Z,8Z,11Z,14Z,17Z))
Homo sapiens, Harmonizome dataset HMDB Metabolites of Enzymes

Link: http://www.hmdb.ca/metabolites/HMDB53805
Set type: metabolite
Association: protein-metabolite associations by manual literature curation
Measurement: association by literature curation

Genes (34):
APOA1, APOA4, APOA5, APOB, APOC3, APOE, CD36, CEL, CES1, CETP, CPT1A, CPT1B, CPT2, DGAT1, DGAT2, LIPA, LIPC, LIPE, LIPF, LIPG, LPL, MGLL, MOGAT1, MOGAT2, MOGAT3,
MTTP, P4HB, PLB1, PNLIP, PNLIPRP1, PNLIPRP2, PNPLA3, PNPLA4, SLC27A1
